PMC6379092-elife-39598-supp2.xlsx-KLF2 Target genes-Mitochondrial Translation KLF2
Homo sapiens, Enrichr library Rummagene transcription factors

Study: PMC6379092
Set type: gene sets mined from supplementary tables of open-access papers
Resource: https://rummagene.com/

Genes (26):
MRPL15, MRPL48, TRMU, MRPS28, MRPS22, MRPS31, EEF1A1, MRPL22, MRPL47, MRPS35, TSFM, MRPL37, MRPL19, MRPS6, MRPS23, EEF1A1P5, MRPL23, MRPS11, GATB, MRPL4, MRPS9, LARS2, MRPL46, MRPL41, MRPL9,
MRPL50
